Organism: Homo sapiens
Source: miEAA, GO Annotations indirect mature

microRNAs (2):
hsa-miR-26b-5p, hsa-miR-335-5p

microRNA set: peptidyl-dipeptidase activity (GO:0008241)
